# choline catabolic process

Organism: Canis lupus familiaris
Source: Gene Ontology annotations
Aspect: biological process
Evidence codes: IEA electronic annotation

The chemical reactions and pathways resulting in the breakdown of choline (2-hydroxyethyltrimethylammonium), an amino alcohol that occurs widely in living organisms as a constituent of certain types of phospholipids and in the neurotransmitter acetylcholine.

Genes annotated directly (1):
- DMGDH (dimethylglycine dehydrogenase): involved in, IEA

Identifier: GO:0042426
Synonyms: choline breakdown; choline catabolism; choline degradation
Parent terms: is a choline metabolic process; is a biogenic amine catabolic process
